Organism: Homo sapiens
Source: ChIP-Atlas target genes
Method: ChIP-seq peaks within 5 kb of the transcription start site, averaged over public experiments; at most 1,000 genes are listed

Genes ranked by mean peak score (1000):
YWHAB, CDC42, MTA2, ARIH1, PPP4R3A, MRI1, RPS16, PPP2R1A, RPL13A, HNRNPR, PPP4R3B, G3BP1, SCAMP4, ADAT3, G3BP2, YWHAQ, PIK3R2, ZBTB4, SLC35G6, POLR2A, RBBP6, ALG13, P4HA1, EIF4A2, RPS19,
RPS11, SPECC1L, PEX2, SMYD5, RPL23A, RAB34, RPS27A, CLHC1, MAGT1, COX7B, BBLN, TMEM263, ZNF512B, METTL1, EEF1AKMT3, CYP27B1, ZNF571, ZNF540, YWHAZ, LEO1, GTPBP6, TOMM40, EDEM1, C14orf39, ZNF304,
ZNF526, DEDD2, AP1G2, PELI3, TM9SF4, GATAD2A, TM2D1, ARL8A, MIEF1, HMG20B, RAB14, GSN, EIF2S3, POLD1, VPS45, RPL10, CC2D1B, ACHE, POLR2M, CERCAM, HARBI1, ATG13, CDC5L, CS, TRAF6,
RAG1, DDX5, FEM1A, UBE2Q1, POLR3B, GPATCH3, RADX, KCNAB2, GBA1, HOXD3, ZNF318, SLC39A3, TTC21B, METTL3, BICRA, NDUFA6, ASXL1, ZNRD2, FAM89B, SNRPD1, M6PR, KLRG1, KBTBD11, BCAS4, POLR2J3,
MRPS23, GPBP1, KMT2E, TAF6, RHOT1, CNPY4, SLC35E2B, SERTAD1, ATP5F1E, STAU1, RFK, DDX27, SGO2, SETD5, TBC1D16, CCDC40, STK32C, LRRC27, OGG1, ZCRB1, PPHLN1, ARFGAP3, FBXO27, ENOSF1, ZNF394,
ZKSCAN5, PRAC2, HOXB13, LMOD1, MXD3, DAZAP1, TIGAR, HEXA, MSTO1, BRWD1, ZNF791, ZNF490, HDAC11, ZNF182, SPACA5B, SPACA5, CATSPERG, ZFPL1, CATSPERH, CDCA5, PLXNB1, TRDMT1, TTC13, ZNF302, PMEPA1,
RNF103, AHCY, RIT1, ZNF239, TNFRSF11A, ACTR3C, TRUB2, COQ4, PFKP, HSD17B1, ZMAT5, UQCR10, NOL10, SPNS1, ALAS1, ANP32E, ZSCAN32, ZNF174, PRKAB2, CHD1L, TAF1D, FIS1, BKGD, DYNC2I2, MANSC4,
KLHL42, LRP6, POMK, PRKAR1A, ING4, KMT2B, NUP62CL, DNAAF6, WASHC5, NSMCE2, ZNF879, BCL7B, AP1G1, SIN3A, DYNLT2, ERMARD, TSG101, MTFP1, CREBL2, VIRMA, FAM151B, UBN2, PAXBP1, ITFG2, PIGV,
TRAPPC6B, PNN, C1orf159, XYLB, THEM4, SLC25A38, HPS3, MLF2, SUPT5H, NEO1, NBPF1, NDUFS7, VPS33A, SLC24A1, INTS14, GDI2, CPPED1, TMEM259, CNN2, CDC27, USP16, EPB41L2, VMAC, NDUFA11, SKIC2,
NELFE, AURKAIP1, ARF4, CKB, NUDT12, RBM42, HAGH, FAHD1, KLHL12, CDC73, LRRC3, ZNF227, TAB1, NDUFS3, KBTBD4, PRMT6, MYO3A, DDX23, REXO4, ADAMTS13, GABPB2, LZTS3, GSR, MICB, NOP16,
HIGD2A, FAIM, SLC11A2, ZKSCAN2, MOB3A, IZUMO4, TLE3, TNKS, SQSTM1, ARNT, TCF3, NOC3L, RALGAPB, GOLGA3, RBL1, KDM5C, BRMS1L, CDK11A, PTPN12, LDAH, TMEM208, FBXL9P, CACNB3, SQOR, NDUFB2,
ATP5IF1, GNA11, ZBTB45, PLK3, TFPT, PRPF31, IFT88, SYNCRIP, UBE3B, TGOLN2, ZNF790, NUDCD3, STAT6, SLC16A10, CCDC9, TRMO, SAV1, NRN1, SIRT2, NFKBIB, ZNF263, SRCAP, LOC730183, MRPL34, ABHD8,
CERS6, ZNF335, SPRY4, PSEN1, C19orf53, ZFP30, MTIF2, KAT5, DDX59, PYCR2, HES7, BRPF1, SPTLC2, RPS26, C2CD5, LNPEP, ZMPSTE24, RTTN, ATP5MF-PTCD1, ATP5MF, ITGB3BP, EFCAB7, WBP2, TAF8, NME1-NME2,
NME1, CCND3, RNF150, HDAC4, BCL2L12, CLTC, ENO1, RPL27, ZNF326, TMEM37, SNAP47, JMJD4, SEC62, NUF2, CCNI, SPOUT1, RPL37, CCDC97, WDR18, GPD1, UBC, MYO6, KIF1A, HHIPL1, CCDC85C,
RUFY3, PEX3, ADAT2, FGFR4, ZC3H6, TMEM79, SMG5, DHPS, COPS8, HEMK2, MAN2C1, PSIP1, DRC8, PCNT, MTF2, COMMD4, C21orf58, AVPI1, RIC8B, TTC1, SLC39A7, RXRB, DOLPP1, SMG7, ARID3B,
FLRT1, VPS26C, GPR137, SLC35B1, NOL12, CCDC88B, TMEM242, CASC3, SIRT6, ANKRD24, GTF2H4, SCD, CNIH3, DHRS2, TMEM198, CHPF, TMEM147, IKBKB, ZNF709, MTRNR2L1, TES, MAP3K7CL, CCT8, PA2G4, ZNF383,
KDM5A, CCDC77, TMEM131, AJUBA, SWSAP1, CZIB, WASHC2A, ULK4, SMG8, DSTYK, SRP68, GALR2, LTN1, WASHC2C, NUP153, SLX4, ARHGAP27, NOLC1, KDM3A, SF3A3, GALK2, TBL3, RNF151, MRPL54, APBA3,
ZNF260, SCYL3, HGSNAT, GTPBP3, ANO8, TBPL1, RAB21, MEA1, KLHDC3, DNAJB12, SYBU, PLCD3, ACBD4, ZNF570, ZNF569, LMX1B, IGF2BP3, TIMCC, BAZ1B, TXLNA, C1orf174, RMND1, DCPH1, RPS14, HINT3,
GGCX, CTDP1, PRR14L, MRPL48, DEPDC5, BCAR3, DDX3X, ZNF180, TRIP4, PPP5D1P, KMT2D, CALM3, ZFP82, ZNF420, SNRNP70, KCTD5, CIC, SFSWAP, CPT2, MYO9B, HAUS8, ZNF599, ZNF608, NSDHL, CETN2,
ZNF747, PPM1B, GTF3C5, STX16, RTKN2, GPT2, ZNF292, RAD52, GMNN, PPP1R11, FIMP1, MTRF1L, SKA3, MRPL57, RAB11A, EPB41L3, CCDC174, ZSCAN31, ZKSCAN3, HACD2, CFAP20, UNC45A, HDDC3, SNAPC3, BOLA1,
MGAT1, SLC25A53, HIGD1A, ACKR2, APPBP2, THNSL1, NOTCH2NLC, DCAF10, ZNF629, TOB2, DEK, PRPF3, KHDC1, EGR1, CEP162, GPATCH8, UBXN6, SMIM11B, SMIM11, NADSYN1, MRPS31, DHX40, DHCR7, RNF227, HES4,
BNIP3L, PEX26, LSR, CNNM2, AGTPBP1, HNRNPH2, SLC37A3, KCTD9, DDX49, COPE, CDCA2, ZNF233, CDC20B, MMP9, LTBP4, THAP5, DNAJB9, TECR, DNAJB1, ARHGEF1, SRP9, MRPL10, LRRC46, DDHD2, CNOT8,
KPTN, ASH2L, NME6, CCNG2, ZBTB14, STAT3, ALKBH3, ZNF546, GATA4, ELF2, ARHGEF7, ZNF165, PEAK1, HMG20A, FAM187A, EFTUD2, DNAAF19, MPI, MGAT4A, WAC, SLC35F6, TSLIG2, AKTIP, ZNF529, TM9SF1,
SLC40A1, MTCL3, IL17F, MIIP, NEK2, PEF1, MAGED1, HEMK1, C3orf18, TOR1AIP2, TOR1AIP1, GPR84, CMSS1, SERPINB8, FBXO17, SUMF1, CDIP1, ZFYVE27, BHLHE40, TMEM170A, SMG9, TMEM223, TMEM179B, SLC15A4, MRPS35,
ABT1, RAB8B, DCP1A, ZBTB7B, TOMM22, NREP, RGL1, CLN3, ARPC5, APOBR, TSLIG3C, EIF2D, UCKL1, COQ8A, DENR, LYPLAL1, CACYBP, ZNF816-ZNF321P, ZNF816, WWOX, TGIF1, RPL5, MED23, HSPE1-MOB4, HSPE1,
HSPD1, ACTR8, EIF2S2, CSTF2T, OCIAD1, EIF4G2, C19orf48P, FLVCR1, ERAP1, EIF1AD, BANF1, RRN3, USP30, SLC39A6, NUP133, TSC1, TIMM50, GFI1B, ECE1, TCF7L1, NOTCH2NLA, HERC6, UFD1, CDC45, PRRT2,
PAGR1, MAZ, ATAD2, THAP11, RSPH3, NUTF2, CENPT, PAK1IP1, MCOLN1, C6orf52, SETD1A, PEPD, MARCKS, PRR14, VPS29, RAD9B, SEMA3B, ZNF576, PDGFB, IRGQ, OSGEP, APEX1, VPS72, SETDB1, UBE2M,
CHMP2A, CD164, ODAD2, SMIM26, POLR1D, LNX2, STX18, AKAP11, EPB41, DDX41, CCAR2, C8orf58, SIRT4, RHOF, ACBD3, TEDC1, CRIP1, AKAP10, CARHSP1, SPATA25, SAMD11, NEURL2, GSPT1, CTSA, PPP2R3B,
NUP155, DLAT, ANAPC5, NME3, MRPS34, FGGY, FAM168A, EME2, ZNF566, UGP2, LRIG3, WDR11, TJAP1, RCOR3, FAM3A, RDH5, KANSL1L, ITGA7, BLOC1S1, SIVA1, METTL15, KIF18A, FAM86B1, CLPTM1, TMEM222,
USE1, TP53I3, RBBP5, NBPF15, HNRNPA2B1, CBX3, PRAF2, GARIN5A, EMC10, UROS, RALB, BCCIP, TRIM35, PTK2B, EOLA2, NKG7, ETFB, CLDND2, BPGM, ZNF436, TRAPPC3, PAFAH2, PAF1, NOTCH2, RIMOC1,
ZNF677, VN1R2, WDTC1, TMEM184C, SUPT7L, SLC4A1AP, RPS27L, LENG8, CSTF3, MARCHF8, BMS1, SSBP1, UBE2S, NAGK, CAMSAP2, PSMD8, NOTCH2NLB, CSTF1, AURKA, ALDH9A1, POLR2K, FBXO43, CHST7, ATF2, LENG1,
ZNF234, C6orf136, ZFP1, STXBP3, WDR36, PSMG2, CEP76, CALM2, LMAN2, VKORC1, RTCA, DISC1, DENND2B, XKR6, PKIA, ZNF780A, SIKE1, RSRP1, RNASE4, POLR3G, MBLAC2, CCDC30, ANG, MTO1, SUPT16H,
GTF2H5, PLPP1, PHF23, NOL8, GABARAP, CENPP, CEBPD, ZNF274, TSC22D4, LSM14A, PSMC3, MRPL27, EME1, SECISBP2L, ISYNA1, P4HB, METTL9, ZBTB40, SUCLG1, HNRNPA0, RUNX1, FOXF2, PIK3R3, DDAH2, URI1,
ARID4A, ZNF221, C17orf75, JUND, SMAP2, RNF31, RCBTB2, PSME2, HACL2, CCNT1, CALCOCO1, MARVELD3, CCT2, TARBP2, MAP3K12, HES3, ELK1, DCUN1D4, ABCA7, CTDSP2, NFYC, RMDN1, FOXJ3, ATAD3A, ZNF487,
PPP1R3D, PBX3, GTF2H2C_2, FAM217B, SAMD4B, PCM1, TACO1, ODF2, CDK5RAP1, ZNF503, CASP10, NUBP1, FGD1, DPP3, ALDOA, UCHL5, RO60, PHYKPL, EMSY, NMU, ABCF1, RASA4B, PTPN2, PLEKHG1, CDK8,
BCL10, YARS1, S100PBP, EIF5, SETD1B, GPRC5A, EXD2, ZNF565, ZNF146, BANP, RNASEH2A, PRDX2, RPS7, NAGPA, NAA60, INTS12, GSTCD, SRSF5, MRM3, MND1, GLOD4, BROX, BCL11B, AIDA, UBFD1,
PRPF38B, ERBIN, EARS2, ATF7-NPFF, ATF7, PSTK, PDGFRA, PDE6D, COPS7B, ZSCAN22, ZNF564, IPO4, ZNF597, RPA2, WASF2, ADGRL1, WASHC4, USP37, ILF3, GTF2H2C, DNAJC18, CNOT9, CCDC134, WHR1, DXO,
ALG10, CCDC59, KHDRBS1, DDX50, TMEM59, PDE4A, NPC1, SLC25A13, MCRS1, IKZF5, ACADSB, WDR27, ROBO3, CCDC124, C6orf120, TPT1, RNPS1, WTAP, SOD2, KCTD13, BLOC1S2, APEH, ZNF226, DDX1, SLC17A5,
CACTIN, BRCA1, AARS2, ST3GAL2, HACE1, UBE2H, RSPH4A, ATG5, FERMT3, FBXW8, C10orf143, NME7, CCDC88A, C6orf132, BLZF1, SYPL1, ENDOV, NFIA, JPH1, H4C3, H1-6, SESN1, PRDX1, CEP57L1, SOX8,
LMF1, ECH1, ZNF212, GNB2, COA6, ZNF688, ZNF554, PCDH7, PSENEN, LGMN, BCL9, RAB11B, MTMR14, THUMPD3, RPL9, PRKCSH, NAB2, MRPL38, LIAS, ODAD3, ZNF793, TNPO3, SUGP1, MAU2, GUK1

Factor: ZXDB (zinc finger X-linked duplicated B)
